Organism: Bos taurus
Source: Gene Ontology annotations
Aspect: biological process
Evidence codes: IEA electronic annotation

Genes annotated directly (1):
- SMYD5 (SMYD family member 5): involved in, IEA

GO term: positive regulation of cytoplasmic translational elongation
Any process that activates or increases the frequency, rate or extent of cytoplasmic translational elongation.
Identifier: GO:1900249
Synonyms: up regulation of cytoplasmic translational elongation; up-regulation of cytoplasmic translational elongation; upregulation of cytoplasmic translational elongation
Parent terms: is a positive regulation of translational elongation; is a regulation of cytoplasmic translational elongation
Regulates: positively regulates cytoplasmic translational elongation
